Transcription factor: LMX1A (LIM homeobox transcription factor 1 alpha)
Species: Homo sapiens
Database: ChEA3 tissue library, cervix
Content: genes co-expressed with the factor in samples of this tissue

Co-expressed genes (300):
F10, CR2, KCNQ1, SLC38A3, ADGRG3, AL450992.6, NXF3, TMED6, DMBT1, OR7E14P, FDPSP4, ALG1L2, DDN, MRAP, TCP10L, RP11-656G20.1, CLEC20A, KIAA1614, ITGBL1, SCG3, GRTP1, NUDT3, CCDC28B, RP1, PKD1L3,
DENND2B, CROCC2, RP3-454G6.2, PCDHB15, CGNL1, SLC50A1, LRRC37A15P, HLF, SRA1, CPT2, RPL23AP94, RP11-360D2.1, BEND3P2, RP11-69H7.2, DBH, RP11-215P8.1, HLA-W, DNM1P51, RP11-21I4.3, SSUH2, KDM4E, ZNF300P1, ALKAL2, SLC4A4, SNAPC5,
FAM135B, FHAD1, ENPP7P1, CFTR, RP11-134G8.6, AC007677.2, KCTD21, XX-FW81066F1.2, SLC25A18, GS1-259H13.13, SLC25A24P1, SHISAL2A, PGBD5, RP11-894J14.5, ATP2B2, NANOS1, GOLGA8O, ILK, R3HDM2, AC018804.6, LGALS9, RP1-228P16.7, PRSS44P, LGALS9B, RP11-73E17.3,
ULK4P3, WFIKKN2, AC007326.1, LGALS9C, OR7E13P, HMGN2P30, KRT8P46, AC027682.1, CYP2G2P, CH17-478G19.2, RP4-803A2.2, TM4SF18, NBEAP3, FBXL13, EOLA1, KCNG1, PINK1, RP11-231I13.2, ADRB3, DGKK, PPP1R2, RPL13AP25, LCT, CYP4A11, LRCOL1,
EFHD1, GHRL, RP11-727A23.8, OR7E47P, RP11-502M1.1, PCDHB12, CERS2, FAM25C, AC006115.6, GHRHR, RP5-1021I20.4, NKX2-2, RP11-192I24.1, ITGA9, OR7E12P, OR2A42, CR392000.1, RP11-569D9.5, RFPL1, TEX12, OR51B5, FAM74A3, NBPF5P, HMGN2P47, OR8B1P,
NUTF2P3, LA16C-306E5.2, AC011295.1, AC007228.8, GOLGA2P2Y, AC092573.2, RPS3AP34, SUGT1P1, FER1L6, RP11-9J18.1, CD99P1, TIE1, NR2E3, AC104389.32, CSAG3, CTB-161M19.2, PDE4DIPP4, CCDC13, DCDC2C, RP11-98F19.1, CTD-2207L17.1, R3HDM2P1, EIF2B2, RP3-511B24.5, RP11-1396O13.1,
MOXD2P, LRRC37A6P, AC073464.7, CTXN2, IGSF5, RFLNB, NIPA2P1, IGHD, SERGEF, VWFP1, TPTE2, CALCB, RP11-15B24.5, PCBP2, IFNWP19, CKS1BP7, TTC36, FAM86B2, AC010642.2, LAMP5, MUC5B, FEZF2, AC005822.1, C3orf85, AC010091.1,
RP11-464D20.2, HMGN2P20, AC007283.4, AC125634.1, SLC9C2, CALML3, LRRC37A16P, AC007389.1, ERVK3-1, CNIH2, RASA4CP, SORD2P, RNY4P13, MS4A15, CH17-472G23.2, RP11-986G18.3, FAM25EP, TRAV8-3, RP11-475I24.9, RP11-261C10.8, NAA60, BTNL10P, ABO, PA2G4P4, RP11-294C11.3,
FUT4, FOXI2, RP11-100G15.12, GOLGA8M, RP1-20N18.10, RP11-481L19.2, CPHL1P, CSPG4P11, CCNQ, OLFM1, REM1, ENPP7P2, LYLDT1, RP11-351O2.2, RP11-218C23.1, IGKV1D-13, AC004840.8, OR5H8, MACROD2, KDM4A, OR7E106P, GLYATL1P1, MYBPC1, EPHA5, INHCAP,
ADAM20P1, AC213203.1, RP11-611L7.2, FAM86B1, PAH, RP11-58C22.1, RP4-809F18.1, CRHBP, GPR55, CASQ2, RBBP4P4, RP11-204M4.2, BMS1, SIGLEC17P, PRAC2, AC023908.1, MTCO1P46, AC144568.4, RP11-123K3.4, NRXN1, PCOLCE, RHEX, RP11-613H2.1, CHMP1B2P, FGF14,
GRIFIN, PARP4P3, ADAM21P1, OR8B6P, RP11-322N21.2, GS1-124K5.8, AGAP1, RP11-231C14.6, TMC3, TPBGL, FAM238A, RHOXF1P1, HCG22, PGBD4P3, HMGB1P35, RBBP4P2, RP11-403P17.5, RP11-119D9.4, MRPS6P2, DES, RP11-294C11.9, BTG1P1, RP11-382B18.5, ENDOU, RP11-506K19.1,
RP11-505K9.4, IGHE, ZNF512, PRR13P1, AC004381.8, RP11-1305N21.3, ACSM5, LINC02881, FIGNL2, RPL23AP49, MTTP, TSSK1B, LINC02572, IGKJ3, TSTD3P, RFLNA, TCL1B, RP11-402G3.5, PLGLB2, DIRC3, FOXS1, RPL13, RP11-74M13.5, RP11-132M7.2, MED8
